GO term: siRNA-mediated gene silencing by mRNA destabilization
Species: Macaca mulatta
Database: Gene Ontology annotations
Description: An siRNA-mediated post-transcriptional gene silencing pathway in which small interfering RNAs (siRNAs) direct the cleavage of target mRNAs. Once incorporated into a RNA-induced silencing complex (RISC), an siRNA will typically direct cleavage by base pairing with perfect or near-perfect complementarity to the target mRNA.
Identifier: GO:0090625
Synonyms: mRNA cleavage involved in gene silencing by siRNA; mRNA destabilization-mediated gene silencing by siRNA
Parent terms: is a mRNA destabilization; is a siRNA-mediated post-transcriptional gene silencing
Aspect: biological process
Evidence codes: IEA electronic annotation

Genes annotated directly (1):
- AGO2 (argonaute RISC catalytic component 2): involved in, IEA
